Organism: Homo sapiens
Source: miEAA, NPInter mature

microRNAs (3):
- hsa-miR-138-1-3p
- hsa-miR-296-3p
- hsa-miR-615-3p

microRNA set: RARA
